Cysteine biosynthesis
Homo sapiens, PANTHER Pathway, Enrichment Map gene sets

Identifier: P02737

Genes (1):
- CBS (cystathionine beta-synthase)
